Organism: Homo sapiens
Source: MSigDB 2026.2.Hs, Human Phenotype Ontology

Members (147):
- FKBP6 (FKBP prolyl isomerase family member 6 (inactive))
- RAB3GAP1 (RAB3 GTPase activating protein catalytic subunit 1)
- RNU2-2 (RNA, U2 small nuclear 2)
- KIFBP (kinesin family binding protein)
- XPO1 (exportin 1)
- TFAP2A (transcription factor AP-2 alpha)
- SMG9 (SMG9 nonsense mediated mRNA decay factor)
- TAF4 (TATA-box binding protein associated factor 4)
- MSX1 (msh homeobox 1)
- SPECC1L (sperm antigen with calponin homology and coiled-coil domains 1 like)
- EHMT1 (euchromatic histone lysine methyltransferase 1)
- GON4L (gon-4 like)
- H3-3A (H3.3 histone A)
- SRCAP (Snf2 related CREBBP activator protein)
- CLIP2 (CAP-Gly domain containing linker protein 2)
- PUS7 (pseudouridine synthase 7)
- FBXL4 (F-box and leucine rich repeat protein 4)
- SCARF2 (scavenger receptor class F member 2)
- ASXL3 (ASXL transcriptional regulator 3)
- REV3L (REV3 like, DNA directed polymerase zeta catalytic subunit)
- ERCC6 (ERCC excision repair 6, chromatin remodeling factor)
- IFT122 (intraflagellar transport 122)
- ESAM (endothelial cell adhesion molecule)
- HRAS (HRas proto-oncogene, GTPase)
- ATXN7L3 (ataxin 7 like 3)
- MED25 (mediator complex subunit 25)
- EDA2R (ectodysplasin A2 receptor)
- KCNH1 (potassium voltage-gated channel subfamily H member 1)
- MECP2 (methyl-CpG binding protein 2)
- ERCC5 (ERCC excision repair 5, endonuclease)
- EDAR (ectodysplasin A receptor)
- TMEM147 (transmembrane protein 147)
- PIGL (phosphatidylinositol glycan anchor biosynthesis class L)
- EEF1A2 (eukaryotic translation elongation factor 1 alpha 2)
- POGZ (pogo transposable element derived with ZNF domain)
- DNAJC30 (DnaJ heat shock protein family (Hsp40) member C30)
- UNC13A (unc-13 homolog A)
- CUL7 (cullin 7)
- PACS2 (phosphofurin acidic cluster sorting protein 2)
- SALL4 (spalt like transcription factor 4)
- IFT43 (intraflagellar transport 43)
- CHN1 (chimerin 1)
- ABCA12 (ATP binding cassette subfamily A member 12)
- FGD1 (FYVE, RhoGEF and PH domain containing 1)
- IFT140 (intraflagellar transport 140)
- TFAP2B (transcription factor AP-2 beta)
- BDNF (brain derived neurotrophic factor)
- TNPO2 (transportin 2)
- WDR35 (WD repeat domain 35)
- PCDHGC4 (protocadherin gamma subfamily C, 4)
- GTF2IRD1 (GTF2I repeat domain containing 1)
- TBL2 (transducin beta like 2)
- ELN (elastin)
- MAFB (MAF bZIP transcription factor B)
- PITX2 (paired like homeodomain 2)
- TGM1 (transglutaminase 1)
- CCDC8 (coiled-coil domain containing 8 subunit of 3M complex)
- DHX30 (DExH-box helicase 30)
- IGF1R (insulin like growth factor 1 receptor)
- RAB3GAP2 (RAB3 GTPase activating non-catalytic protein subunit 2)
- CDKL5 (cyclin dependent kinase like 5)
- ANTXR1 (ANTXR cell adhesion molecule 1)
- ALOXE3 (arachidonate epidermal lipoxygenase 3)
- CDH11 (cadherin 11)
- NFIX (nuclear factor I X)
- SMS (spermine synthase)
- TMEM270 (transmembrane protein 270)
- EDA (ectodysplasin A)
- IDUA (alpha-L-iduronidase)
- CHAMP1 (chromosome alignment maintaining phosphoprotein 1)
- KMT2C (lysine methyltransferase 2C)
- BUD23 (BUD23 rRNA methyltransferase and ribosome maturation factor)
- MBD5 (methyl-CpG binding domain protein 5)
- RFC2 (replication factor C subunit 2)
- MYO18B (myosin XVIIIB)
- MED12L (mediator complex subunit 12L)
- OBSL1 (obscurin like cytoskeletal adaptor 1)
- HSPG2 (heparan sulfate proteoglycan 2)
- RNU4-2 (RNA, U4 small nuclear 2)
- DENND5A (DENN domain containing 5A)
- FBXO11 (F-box protein 11)
- MCOLN1 (mucolipin TRP cation channel 1)
- SMARCA2 (SWI/SNF related BAF chromatin remodeling complex subunit ATPase 2)
- AHDC1 (AT-hook DNA binding motif containing 1)
- CLIC2 (CLIC family member 2)
- VPS37D (VPS37D subunit of ESCRT-I)
- MYCN (MYCN proto-oncogene, bHLH transcription factor)
- RBMX (RNA binding motif protein X-linked)
- TBC1D24 (TBC1 domain family member 24)
- EDNRA (endothelin receptor type A)
- ALOX12B (arachidonate 12-lipoxygenase, 12R type)
- DOCK7 (dedicator of cytokinesis 7)
- NRAS (NRAS proto-oncogene, GTPase)
- METTL27 (methyltransferase like 27)
- FOXG1 (forkhead box G1)
- ZSWIM6 (zinc finger SWIM-type containing 6)
- BAZ1B (bromodomain adjacent to zinc finger domain 1B)
- ACBD6 (acyl-CoA binding domain containing 6)
- BCAS3 (BCAS3 microtubule associated cell migration factor)
- STX1A (syntaxin 1A)
- LIMK1 (LIM domain kinase 1)
- ADNP (activity dependent neuroprotector homeobox)
- QRICH1 (glutamine rich 1)
- MDH1 (malate dehydrogenase 1)
- TBL1XR1 (TBL1X/Y related 1)
- FRMD4A (FERM domain containing 4A)
- OCRL (OCRL inositol polyphosphate-5-phosphatase)
- WDR19 (WD repeat domain 19)
- SOX11 (SRY-box transcription factor 11)
- FHL1 (four and a half LIM domains 1)
- RPS6KA3 (ribosomal protein S6 kinase A3)
- ELFN1 (extracellular leucine rich repeat and fibronectin type III domain containing 1)
- FOXC1 (forkhead box C1)
- HGSNAT (heparan-alpha-glucosaminide N-acetyltransferase)
- WDR83OS (WD repeat domain 83 opposite strand)
- EDARADD (EDAR associated via death domain)
- TFE3 (transcription factor binding to IGHM enhancer 3)
- KDM2B (lysine demethylase 2B)
- SNRPN (small nuclear ribonucleoprotein polypeptide N)
- ERCC1 (ERCC excision repair 1, endonuclease non-catalytic subunit)
- UBAP2L (ubiquitin associated protein 2 like)
- MED13L (mediator complex subunit 13L)
- RPL10 (ribosomal protein L10)
- ABHD5 (abhydrolase domain containing 5, lysophosphatidic acid acyltransferase)
- IRX5 (iroquois homeobox 5)
- KANSL1 (KAT8 regulatory NSL complex subunit 1)
- KCNMA1 (potassium calcium-activated channel subfamily M alpha 1)
- POMGNT1 (protein O-linked mannose N-acetylglucosaminyltransferase 1 (beta 1,2-))
- REL (REL proto-oncogene, NF-kB subunit)
- BMP2 (bone morphogenetic protein 2)
- GBA1 (glucosylceramidase beta 1)
- BCL11A (BCL11 transcription factor A)
- EIF4H (eukaryotic translation initiation factor 4H)
- NCF1 (neutrophil cytosolic factor 1)
- GTF2I (general transcription factor IIi)
- ADAMTS2 (ADAM metallopeptidase with thrombospondin type 1 motif 2)
- WT1 (WT1 transcription factor)
- DRG1 (developmentally regulated GTP binding protein 1)
- IFT56 (intraflagellar transport 56)
- GTF2IRD2 (GTF2I repeat domain containing 2)
- PAX6 (paired box 6)
- PLXND1 (plexin D1)
- MGAT2 (alpha-1,6-mannosyl-glycoprotein 2-beta-N-acetylglucosaminyltransferase)
- IFT52 (intraflagellar transport 52)
- SLC25A24 (solute carrier family 25 member 24)
- ATRX (ATRX chromatin remodeler)
- ERCC2 (ERCC excision repair 2, TFIIH core complex helicase subunit)

Gene list: HP_EVERTED_LOWER_LIP_VERMILION
Everted lower lip vermilion. An abnormal configuration of the lower lip such that it is turned outward i.e., everted, with the Inner aspect of the lower lip vermilion (normally opposing the teeth) being visible in a frontal view. [PMID:19125428]
Exact source: HP:0000232
